Organism: Homo sapiens
Source: Gene Ontology annotations
Aspect: molecular function
Evidence codes: EXP inferred from experiment; IBA biological aspect of ancestor; IDA direct assay; IEA electronic annotation; ISS sequence or structural similarity; TAS traceable author statement

Genes annotated directly (10):
- CBR1: enables, EXP PMID:17344335; IDA PMID:18449627; IDA PMID:1921984; EXP PMID:7005231; 3 more
- CBR3: enables, IDA PMID:18493841; TAS PMID:9740676; TAS; IEA; 1 more
- DCXR (dicarbonyl and L-xylulose reductase): enables, IBA; IEA
- DHRS1 (dehydrogenase/reductase 1): enables, IDA PMID:30031147
- DHRS2 (dehydrogenase/reductase 2): enables, IDA PMID:16685466; IBA; IEA
- DHRS4 (dehydrogenase/reductase 4): enables, IDA PMID:18571493; IDA PMID:19056333; IDA (has input ketone; has output secondary alcohol) PMID:23128527; IDA (has input benzil) PMID:23128527; 2 more
- DHRS4L1 (dehydrogenase/reductase 4 like 1 (pseudogene)): enables, IBA; IEA
- DHRS4L2 (dehydrogenase/reductase 4 like 2): enables, IBA; IEA
- DHRS7 (dehydrogenase/reductase 7): enables, IDA PMID:24246760; IDA PMID:26466768; IDA PMID:28457967; IDA PMID:28687384
- KCNAB1 (potassium voltage-gated channel subfamily A regulatory beta subunit 1): enables, ISS; IEA

Genes annotated directly: enables, IEA (5):
AKR1B15, AKR1C1, AKR1C2, H6PD, HSD11B1

GO term: carbonyl reductase (NADPH) activity
Catalysis of the reaction: a secondary alcohol + NADP+ = a ketone + H+ + NADPH.
Identifier: GO:0004090
Parent terms: is a alcohol dehydrogenase (NADP+) activity
